# Fenoldopam

Organism: Homo sapiens
Source: Enrichr library IDG Drug Targets 2022
Set type: protein targets of a drug or compound
Resource: https://drugcentral.org/

Genes (10):
- ADRA1D (adrenoceptor alpha 1D)
- ADRA1B (adrenoceptor alpha 1B)
- ADRA1A (adrenoceptor alpha 1A)
- ADORA2B (adenosine A2b receptor)
- DRD5 (dopamine receptor D5)
- DRD1 (dopamine receptor D1)
- KDM4E (lysine demethylase 4E)
- DRD2 (dopamine receptor D2)
- GFER (growth factor, augmenter of liver regeneration)
- DRD4 (dopamine receptor D4)
